microRNA set: cellular response to increased oxygen levels (GO:0036295)
Species: Homo sapiens
Database: miEAA, GO Annotations indirect mature

microRNAs (243):
hsa-miR-30b-3p, hsa-miR-6502-3p, hsa-miR-24-3p, hsa-miR-375-3p, hsa-miR-4772-5p, hsa-miR-4766-5p, hsa-miR-92a-1-5p, hsa-miR-488-3p, hsa-miR-6501-5p, hsa-miR-570-3p, hsa-let-7a-5p, hsa-miR-1236-3p, hsa-miR-6843-3p, hsa-miR-6895-5p, hsa-miR-6840-3p, hsa-miR-4436a, hsa-miR-10a-3p, hsa-miR-6771-3p, hsa-miR-3122, hsa-miR-6130, hsa-miR-1910-3p, hsa-miR-2467-3p, hsa-miR-301b-3p, hsa-miR-650, hsa-miR-3190-5p,
hsa-miR-4754, hsa-miR-6878-5p, hsa-miR-4690-3p, hsa-miR-372-5p, hsa-miR-4458, hsa-miR-4471, hsa-miR-6165, hsa-miR-6848-3p, hsa-miR-8485, hsa-miR-6131, hsa-miR-1226-5p, hsa-miR-4496, hsa-let-7b-5p, hsa-miR-4760-5p, hsa-miR-4756-5p, hsa-miR-4517, hsa-miR-6736-5p, hsa-miR-3140-3p, hsa-miR-6846-5p, hsa-miR-4697-5p, hsa-miR-26b-5p, hsa-miR-1183, hsa-miR-7106-5p, hsa-miR-4726-5p, hsa-miR-3130-3p,
hsa-miR-302a-5p, hsa-miR-454-3p, hsa-miR-373-5p, hsa-miR-3612, hsa-miR-3151-3p, hsa-miR-4655-5p, hsa-let-7i-5p, hsa-miR-338-3p, hsa-miR-3678-3p, hsa-miR-513b-5p, hsa-miR-3666, hsa-miR-1286, hsa-miR-320e, hsa-miR-7152-5p, hsa-miR-192-5p, hsa-miR-4786-5p, hsa-miR-4646-5p, hsa-miR-6849-3p, hsa-miR-877-3p, hsa-let-7d-5p, hsa-miR-4659a-5p, hsa-miR-6879-5p, hsa-miR-1292-5p, hsa-miR-6500-3p, hsa-miR-4761-3p,
hsa-miR-93-3p, hsa-miR-5000-3p, hsa-miR-6883-5p, hsa-miR-3926, hsa-miR-4537, hsa-miR-361-5p, hsa-miR-744-3p, hsa-miR-299-5p, hsa-miR-3913-5p, hsa-miR-4776-3p, hsa-miR-6881-3p, hsa-miR-3613-3p, hsa-miR-3663-5p, hsa-miR-219b-3p, hsa-miR-6799-5p, hsa-miR-616-5p, hsa-miR-6730-5p, hsa-miR-1-3p, hsa-miR-4640-5p, hsa-miR-6731-5p, hsa-miR-548aa, hsa-miR-15a-5p, hsa-miR-4425, hsa-miR-5681a, hsa-miR-6516-5p,
hsa-miR-5590-5p, hsa-miR-6739-3p, hsa-miR-374a-5p, hsa-miR-6848-5p, hsa-miR-6873-5p, hsa-miR-423-3p, hsa-miR-146a-3p, hsa-miR-577, hsa-let-7g-5p, hsa-miR-371a-5p, hsa-miR-455-3p, hsa-miR-548s, hsa-miR-7977, hsa-let-7c-5p, hsa-miR-218-5p, hsa-miR-4727-3p, hsa-miR-6513-5p, hsa-miR-3617-5p, hsa-miR-4653-5p, hsa-miR-6742-3p, hsa-miR-3127-3p, hsa-miR-5003-5p, hsa-miR-185-5p, hsa-miR-4510, hsa-let-7f-5p,
hsa-miR-4306, hsa-miR-138-1-3p, hsa-miR-30c-1-3p, hsa-miR-504-5p, hsa-miR-301a-3p, hsa-miR-4295, hsa-miR-6765-3p, hsa-miR-548t-3p, hsa-miR-6732-3p, hsa-miR-4722-5p, hsa-miR-3689b-3p, hsa-miR-7851-3p, hsa-miR-6133, hsa-miR-4423-5p, hsa-miR-4257, hsa-miR-301b-5p, hsa-miR-6801-5p, hsa-miR-4720-3p, hsa-miR-3148, hsa-miR-4632-5p, hsa-miR-4768-3p, hsa-miR-8061, hsa-miR-6129, hsa-miR-4284, hsa-miR-6785-5p,
hsa-miR-4530, hsa-miR-27a-5p, hsa-miR-6871-5p, hsa-miR-3147, hsa-miR-3675-3p, hsa-miR-641, hsa-miR-6720-5p, hsa-miR-202-3p, hsa-miR-377-5p, hsa-miR-6776-5p, hsa-miR-486-3p, hsa-miR-593-3p, hsa-miR-6127, hsa-miR-3119, hsa-miR-6511a-5p, hsa-miR-30c-2-3p, hsa-miR-4644, hsa-let-7e-5p, hsa-miR-7843-5p, hsa-miR-4268, hsa-miR-4701-3p, hsa-miR-5008-5p, hsa-miR-6512-3p, hsa-miR-3074-5p, hsa-miR-5196-5p,
hsa-miR-6779-5p, hsa-miR-204-3p, hsa-miR-4436b-3p, hsa-miR-6721-5p, hsa-miR-4488, hsa-miR-3124-3p, hsa-miR-3921, hsa-miR-1237-5p, hsa-miR-5685, hsa-miR-4739, hsa-miR-4804-3p, hsa-miR-130b-3p, hsa-miR-6818-3p, hsa-miR-6736-3p, hsa-miR-548ap-3p, hsa-miR-4695-5p, hsa-miR-6886-3p, hsa-miR-130a-3p, hsa-miR-410-3p, hsa-miR-887-5p, hsa-miR-4747-5p, hsa-miR-1262, hsa-miR-302f, hsa-miR-6895-3p, hsa-miR-371b-5p,
hsa-miR-4500, hsa-miR-3192-3p, hsa-miR-6499-3p, hsa-miR-6780a-5p, hsa-miR-6788-5p, hsa-miR-4716-5p, hsa-miR-3158-5p, hsa-miR-4786-3p, hsa-miR-4755-3p, hsa-miR-6735-5p, hsa-miR-450a-1-3p, hsa-miR-4704-5p, hsa-miR-6807-5p, hsa-miR-6756-3p, hsa-miR-642b-5p, hsa-miR-149-3p, hsa-miR-6086, hsa-miR-1321, hsa-miR-8059, hsa-miR-1283, hsa-miR-383-5p, hsa-miR-196b-3p, hsa-miR-6851-3p, hsa-miR-215-5p, hsa-miR-6740-5p,
hsa-miR-1827, hsa-miR-6791-5p, hsa-miR-1273h-5p, hsa-miR-8085, hsa-miR-301a-5p, hsa-miR-4292, hsa-miR-3614-5p, hsa-miR-187-3p, hsa-miR-4659b-5p, hsa-miR-601, hsa-miR-873-3p, hsa-miR-98-5p, hsa-miR-665, hsa-miR-378a-3p, hsa-miR-3689c, hsa-miR-6786-3p, hsa-miR-3689a-3p, hsa-miR-4728-5p
